# Gefitinib

Organism: Homo sapiens
Source: DSigDB
Evidence: PubChem bioassay activity

Targets (9):
- GMNN (geminin DNA replication inhibitor): Potency 29.8554 uM
- MAPT (microtubule associated protein tau): Potency 39.8107 uM
- PIM1 (Pim-1 proto-oncogene, serine/threonine kinase)
- YES1 (YES proto-oncogene 1, Src family tyrosine kinase): Potency 1.3734 uM; Potency 1.7291 uM
- SLK (STE20 like kinase)
- EGFR (epidermal growth factor receptor): Potency 0.0032 uM; EGFR IC50 0.004 uM; None 0.52 uM; None 0.54 uM
- ESR1 (estrogen receptor 1): Ratio Potency (uM) 16.9301 uM; Potency 16.9301 uM
- NFE2L2 (NFE2 like bZIP transcription factor 2): Ratio Potency (uM) 4.73043 uM
- AHR (aryl hydrocarbon receptor): AhR Potency (uM) 7.21552 uM; Potency 14.9601 uM
